crystallography-x-ray
Homo sapiens, Harmonizome dataset Phosphosite Textmining Biological Term Annotations

Set type: biological term
Association: protein-biological term associations by occurrence of biological term in abstracts of publications describing phosphosite on protein
Measurement: association by text-mining

Genes (118):
MAPK1, CDCP1, ITGB1, NCF1, SPIN1, RPS6KA3, LRP1, EPHA3, ERBB3, MET, PKLR, EPHB2, NEK2, IGF1R, JUN, STING1, RYR1, AKT1, PDPK1, KCNJ4, TTC5, NAXE, LAT, LPO, YAP1,
PRKACA, CTNNB1, RPS6KB1, ERBB2, FGFR2, APP, PIP5K1C, LCK, NOS3, NEK7, GABRG2, CDK2, BIRC5, PTPRR, FES, PRSS1, POLR2A, RPS6, ITGB7, CYTH2, CDK7, CASP6, MAPK3, APPL1, JUND,
PTPN22, PPP2CA, RND3, DOK1, CARM1, OTUD5, CDH5, H3C1, TLR5, RB1, TP53BP1, CDKN2D, PTPN7, ITGB3, CDK4, GORASP1, PRKAA1, SLN, PEBP1, RAD9A, APC, GSK3A, CYTH1, DYNLL1, RAF1,
PDHA1, MAP2K1, PRKCI, CSF1R, RPS6KA1, VAV1, HDAC8, SORT1, INSR, TCAP, IRAK4, CAMK2A, RBL1, GGA1, CTTN, CYTH3, PPP1R2, TTN, SRC, SYK, SORL1, TNNI3, PRKCQ, RET, FSCN1,
CASK, BRIP1, NRXN1, IRF5, GCK, VCP, ABL1, IRF3, PTHLH, BCAR1, CDH1, RBBP8, BCKDHA, DNMT1, CALM1, TEK, KIF2C, NEK6
